GO term: ossification involved in bone maturation
Species: Bos taurus
Database: Gene Ontology annotations
Description: The formation of bone or of a bony substance, or the conversion of fibrous tissue or of cartilage into bone, involved in the progression of the skeleton from its formation to its mature state.
Identifier: GO:0043931
Synonyms: ossification involved in skeletal development
Parent terms: is a ossification; part of bone maturation
Child terms with annotated genes: bone mineralization involved in bone maturation (3)
Aspect: biological process
Evidence codes: IEA electronic annotation

Genes annotated directly: involved in, IEA (6):
ADAMTS12, EBP, PLXNB1, RHOA, RYR1, SEMA4D

Further genes annotated to more specific terms (3):
CCDC154 IGF1 PHOSPHO1
